# 18223198-TableS3

Organism: Homo sapiens
Source: Harmonizome dataset GeneSigDB Published Gene Signatures
Set type: PubMedID
Association: gene-PubMedID associations by PubMedID of publication reporting gene signature
Measurement: association by data aggregation

Genes (606):
AACS, AASS, ABCA8, ACACB, ACOT7, ACSF2, ACTL6B, ACTN2, ACTR3B, ADAM23, ADCYAP1, ADD2, ADGRB2, ADGRL1, ADIPOR2, ADORA3, AEBP1, AHNAK, AK5, AKR1C2, AMPH, ANGPT1, ANKRD34C, ANO3, ANXA3,
AP1S1, AP3B2, APBA2, APLNR, APOD, AQP4, ARHGAP32, ARHGAP44, ARHGDIG, ARHGEF3, ARHGEF40, ARHGEF9, ARL4C, ARMC9, ARPP19, ARPP21, ASCL1, ATP1A2, ATP2A2, ATP2B1, ATP2B3, ATP5MJ, ATP6V0A1, ATP6V1A, ATP8A2,
B4GALT6, BAIAP2, BAMBI, BASP1, BAZ1A, BBS7, BCL11A, BCL11B, BEX1, BLNK, BMERB1, BMPR1A, BRINP2, BSCL2, BSN, BTBD8, C1orf115, C3AR1, C4B, C5orf22, CABP1, CACNA1G, CACNB4, CACNG3, CALD1,
CALM3, CALY, CAMK1D, CAMK1G, CAMK2A, CAMK2B, CAMKK2, CAMKV, CAP2, CAPN2, CARTPT, CAVIN1, CCNA1, CCND1, CCR1, CD200, CD2AP, CD302, CD47, CD58, CD84, CDC42, CDH1, CDH18, CDK14,
CDK5R1, CDKN1C, CEP15, CEP170B, CERS6, CFLAR, CHD7, CHGA, CHGB, CHL1, CHN1, CHRM3, CISD1, CIT, CKMT1A, CLEC7A, CLSTN1, CLSTN3, CNKSR2, CNR1, CNTNAP1, CNTNAP2, COBLL1, COL1A2, COL8A2,
CPM, CREB3L2, CRYM, CSRNP3, CTSH, CUX2, CYFIP2, CYRIA, DAB2, DCLK1, DCN, DCTN1, DDR1, DGKZ, DIRAS2, DLG2, DLG3, DLG4, DLGAP1, DLGAP2, DMTN, DOC2A, DOCK2, DPP6, DPYD,
DTNA, DTX4, DYNC1I1, DZIP3, ECM2, EEF1A2, EFHD1, EFHD2, EFNB3, EGFR, EGR3, EHD3, ELAPOR1, ELAVL4, ELOVL4, EMX2, ENC1, ENO2, EPHA4, EPHB6, EPS8, ERBIN, ERC2, EVI2B, EZR,
FABP3, FAIM2, FAM111A, FAM153A, FAM234B, FBLN1, FBXL2, FBXO34, FBXW7, FCGRT, FCHSD2, FGF13, FGF9, FGL2, FGR, FHL5, FKBP1B, FLI1, FMO2, FOXD1, FOXO1, FRMD4B, FRMPD4, FSD1, FXYD5,
FXYD6, FXYD7, FYCO1, FZD2, FZD7, GABBR2, GABRA1, GABRB3, GAD1, GAD2, GALNT6, GAP43, GAS1, GAS7, GATM, GDAP1L1, GFRA2, GIMAP4, GIMAP6, GLS, GLS2, GMPR, GNAO1, GNAS, GNG3,
GOLGA1, GOLIM4, GPI, GPNMB, GPR22, GPR6, GPRASP1, GRIA1, GRIA3, GRIN1, GRM5, GRM7, GSN, GULP1, HBP1, HCCS, HDAC1, HEG1, HIGD1B, HIP1R, HLA-DMB, HMG20B, HMGCR, HNMT, HOMER1,
HOPX, HPCA, HPCAL1, HPCAL4, HPRT1, HSPH1, HTR2A, ICAM5, ID1, ID3, ID4, IDS, IFI16, IGF2, IGFBP5, IKBKB, IL17RB, INA, INPP5F, IPCEF1, IQSEC3, ISYNA1, ITGA8, ITPKA, ITPKB,
ITPR1, ITPR2, ITPRID2, ITSN1, KALRN, KANK1, KANK2, KCNAB1, KCNAB2, KCNB1, KCND3, KCNJ4, KCNK1, KCNQ2, KDR, KIAA0513, KIAA1549L, KIF3C, KLC1, KLC2, KLF2, KLF4, KTN1, L1CAM, LAMB2,
LAMP2, LAMP5, LARGE1, LARP7, LCAT, LDB2, LEF1, LHFPL2, LIMA1, LMO4, LPCAT4, LRIF1, LRRC1, LRRC49, LRRC8B, LST1, LY6H, LY86, LYZ, MAF, MAP1B, MAP2, MAP3K9, MAST3, MATN2,
MBD2, MCM7, MDH2, MEF2C, MEST, MICAL2, MID1IP1, MIR568, MLLT11, MNDA, MOAP1, MSX1, MT1F, MYH10, MYT1L, NAP1L2, NAP1L3, NBPF20, NCALD, NCDN, NDE1, NDRG4, NEBL, NEDD4L, NEFL,
NELL1, NELL2, NET1, NETO2, NLGN4X, NMI, NMNAT2, NOL4, NOTCH2, NOTCH3, NPTX1, NPTXR, NR2F2, NRGN, NRN1, NRXN1, NRXN3, NSF, NT5DC3, NUDT11, OGDHL, OLFM1, OLFML2A, OLFML3, OMD,
OPA1, OPCML, OPN3, OSBPL10, P2RY14, PAIP1, PAK3, PAK6, PARD3, PARP4P2, PCLO, PCP4, PCSK1N, PCSK2, PCYOX1L, PDE4A, PDE4DIP, PDE8A, PDP1, PGAP4, PGBD5, PHF24, PHYHIP, PIEZO2, PKNOX2,
PKP4, PLBD1, PLCB1, PLCE1, PLD3, PLK2, PLXNB1, PNMA2, PNMA8A, PPFIA4, PPME1, PPP3CA, PPP3CB, PPP3R1, PRDM2, PRELP, PREPL, PRKAR1B, PRKAR2B, PRKCB, PRKCZ, PRKD3, PRKX, PRSS3, PSD3,
PTDSS1, PTGDS, PTK2B, PTPN13, PTPN20, PTPRB, PTPRN, PTPRO, PTPRR, PTPRT, QKI, R3HDM1, RAB15, RAB29, RAB2A, RAB6B, RALYL, RAP1GAP, RAPGEF3, RAPGEFL1, RARRES2, RASGRP1, RASGRP3, RASL10A, RASL12,
RASSF4, RDX, REEP1, RFK, RFPL1S, RFPL2, RFTN1, RGS17, RGS4, RGS5, RGS7, RHOQ, RIMBP2, RIMS1, RIN2, RNASE1, RNF41, RPH3A, RREB1, RTN1, RTN3, RUFY3, RUNDC3A, RUNDC3B, RYR2,
S100A4, SASH1, SATB2, SCAMP5, SCG2, SCG5, SCN2A, SCN3B, SEH1L, SELENOP, SELL, SEPTIN10, SEPTIN10P1, SEPTIN11, SEPTIN6, SERPINI1, SEZ6L, SEZ6L2, SH3GL2, SHANK2, SHISAL1, SIDT1, SIPA1L1, SLC12A5, SLC17A7,
SLC25A22, SLC25A24, SLC30A3, SLC39A8, SLC6A12, SLC7A11, SLC8A2, SLC9A6, SLCO1A2, SNAP25, SNAP91, SNCA, SNCB, SNX10, SPARC, SPATS2, SPRYD7, SRD5A1, SRGAP3, SRPK3, SSPN, ST6GALNAC5, STEAP3, STMN2, STMN4,
STS, STX1A, STYK1, SUB1, SULT4A1, SUSD4, SV2A, SV2B, SYN1, SYN2, SYN3, SYNC, SYNGR1, SYNJ1, SYP, SYT1, SYT5, TAC1, TAGLN3, TASOR, TBL1X, TCF12, TGFB1I1, TGFBR3, THBS2,
THY1, TIMP3, TJP1, TJP2, TLN2, TLR5, TMEFF1, TMEM151B, TMEM158, TMEM268, TMEM47, TMEM59L, TMEM63A, TNFSF10, TNS1, TNS2, TOB2, TOLLIP, TRHDE, TRIM36, TRIM37, TRIOBP, TSPAN13, TSPAN6, TSPYL1,
TSPYL4, TTC9, TUBB2A, TUBB2B, TUBB3, TUBB4A, TUBB4B, TUFT1, UBE2N, UCHL1, USH1C, VAMP2, VCAN, VEZF1, VSNL1, WASF1, WDR47, WDR7, WIPF1, WWOX, XK, YWHAZ, ZBTB20, ZFHX3, ZFHX4,
ZIC1, ZMAT4, ZNF184, ZNF304, ZNF365, ZNF652

Study: PMID:18223198
Link: http://genesigdb.org/genesigdb/signaturedetail.jsp?signatureId=18223198-TableS3
